Organism: Homo sapiens
Source: Enrichr library BioPlex 2017
Set type: proteins that physically interact with the named protein or belong to its complex
Resource: http://bioplex.hms.harvard.edu/

Genes (20):
ABI1, EIF4E2, PEX14, WASF2, HNRNPLL, ABI2, IFIT2, CEP192, HOMER1, TP53, CYFIP2, NUP54, FRYL, PATJ, PALS1, POLG2, NCKAP1, HOMER2, IFT57, DBN1

Gene list: HOMER3
